CHEMBL552338
Homo sapiens, DSigDB

Evidence: Therapeutic Target Database

Inhibitor (5):
- CHRM4 (cholinergic receptor muscarinic 4)
- SLC6A4 (solute carrier family 6 member 4)
- CHRM5 (cholinergic receptor muscarinic 5)
- SLC6A2 (solute carrier family 6 member 2)
- SLC6A3 (solute carrier family 6 member 3)
